DLSTP1 (Homo sapiens): relations recorded in curated interaction databases

DLSTP1 interacts with VIRMA (BioGRID) [PMID 29507755].